Organism: Gallus gallus
Source: Gene Ontology annotations
Aspect: molecular function
Evidence codes: IBA biological aspect of ancestor; IEA electronic annotation

Genes annotated directly (5):
- AUH: enables, IBA; IEA
- ECHDC2: enables, IBA; IEA
- ECHS1: enables, IEA
- EHHADH: enables, IEA
- HADHA: enables, IEA; IBA

Further genes annotated to more specific terms (6):
HACD1, HACD3, HACD2, HTD2, HSD17B4, HACD4

GO term: enoyl-CoA hydratase activity
Catalysis of the reaction: a 3-hydroxy-fatty acyl-CoA = a enoyl-CoA + H2O. This reaction usually occurs in the reverse direction, leading to the reduction of the double bound of enoyl-CoA in position 2 or 3. Specific reactions catalyzed include: a 4-saturated-(3S)-3-hydroxyacyl-CoA = a (3E)-enoyl-CoA + H2O and a (3S)-3-hydroxyacyl-CoA = a (2E)-enoyl-CoA + H2O.
Identifier: GO:0004300
Synonyms: 3-hydroxy-fatty acyl-CoA dehydratase; 3-hydroxyacyl-CoA dehydratase; short-chain enoyl-CoA hydratase activity
Parent terms: is a hydro-lyase activity
Child terms with annotated genes: 3-hydroxyacyl-CoA dehydratase activity (7); 3-hydroxypropionyl-CoA dehydratase activity (1)
